Organism: Homo sapiens
Source: MSigDB 2026.2.Hs, Human Phenotype Ontology

Members (14):
- RNU4-2 (RNA, U4 small nuclear 2)
- NFIX (nuclear factor I X)
- FLVCR1 (FLVCR choline and heme transporter 1)
- GPC3 (glypican 3)
- SETBP1 (SET binding protein 1)
- NOG (noggin)
- RBM10 (RNA binding motif protein 10)
- LAMA5 (laminin subunit alpha 5)
- BUB1B (BUB1 mitotic checkpoint serine/threonine kinase B)
- FRA10AC1 (FRA10A associated CGG repeat 1)
- LRP2 (LDL receptor related protein 2)
- ARID1B (AT-rich interaction domain 1B)
- NIPBL (NIPBL cohesin loading factor)
- PCGF2 (polycomb group ring finger 2)

Set: HP_SHORT_STERNUM
Short sternum. Decreased inferosuperior length of the sternum. [https://orcid.org/0000-0002-0736-9199]
Exact source: HP:0000879
